Pathway: Reteplase Action Pathway
Species: Mus musculus
Database: SMPDB, Enrichment Map gene sets
Identifier: SMP0000285
Note: members projected from human orthologs

Genes (20):
Ggcx, Plg, Plat, F9, F11, F12, Fgb, F2, F7, Vkorc1, F3, Fgg, Fga, F5, F8, Klkb1, Col1a1, F13a1, F13b, F10
